# NCI-H82

Organism: Homo sapiens
Source: Harmonizome dataset Klijn et al., Nat. Biotechnol., 2015 Cell Line Gene Mutation Profiles
Set type: cell line
Association: gene-cell line associations by mutation of gene in cell line
Measurement: single nucleotide polymorphism by microarray

Genes (111):
ABCA4, AFF4, AGRN, AKIRIN2, AMD1, AQR, ARHGAP32, ARHGEF26, ARID1B, ATF6B, B9D1, BBS10, BOD1L1, C15orf62, C9orf43, CDON, CEP97, COL4A6, COQ8A, CPNE2, CTTN, DCHS2, DDR1, DOCK4, DRD4,
DTNBP1, DYNC2H1, EPHA10, ESF1, ESRP1, FBF1, FBLN2, FDX2, FER, FRRS1L, GABRA5, GJD3, GLMN, GOLGB1, GPR153, GRIA2, IL6ST, KLHL17, KMT2E, KPNA5, LIG4, MAGEA10, MAGI2, MED15, METTL24,
METTL2A, MGAT5B, MOGS, MTARC1, MYH7, NADK, NBEAL1, NCOA2, NEDD4, NF1, NME1, NME1-NME2, NTRK1, P2RX2, PCDHGB1, PCNX4, PDE2A, PHLPP1, PLEKHA6, PLEKHG3, PLPPR4, PODXL2, POLR1H, PPARGC1B, PRKG2,
PRSS41, PTCH1, PUS1, R3HCC1L, RAPGEF1, RIF1, RPF2, RREB1, SASH1, SKIC2, SLAIN1, SLC35F1, SLC7A11, SPEG, SS18, STARD9, SYT3, TCAF1, TCF12, TCTN2, TEC, TENT4B, TLN2, TMED5, TMEM45A,
TRIM3, VIRMA, VPS9D1, VWA5B2, ZNF217, ZNF280B, ZNF331, ZNF549, ZNF589, ZNF773, ZNF814
